NONHSAG003589
Homo sapiens, miEAA, NPInter mature

microRNAs (48):
- hsa-miR-520f-3p
- hsa-miR-299-3p
- hsa-miR-361-3p
- hsa-miR-487b-3p
- hsa-miR-323a-3p
- hsa-miR-424-5p
- hsa-miR-130a-3p
- hsa-miR-379-3p
- hsa-miR-532-3p
- hsa-miR-185-3p
- hsa-miR-152-3p
- hsa-miR-23c
- hsa-miR-409-5p
- hsa-miR-33b-3p
- hsa-miR-497-3p
- hsa-miR-410-3p
- hsa-miR-340-5p
- hsa-miR-503-3p
- hsa-miR-487a-3p
- hsa-miR-339-5p
- hsa-miR-96-5p
- hsa-miR-15b-5p
- hsa-miR-494-3p
- hsa-miR-5195-3p
- hsa-miR-375-3p
- hsa-miR-381-3p
- hsa-miR-16-1-3p
- hsa-miR-204-3p
- hsa-miR-4262
- hsa-miR-145-3p
- hsa-miR-154-3p
- hsa-miR-181b-3p
- hsa-miR-136-3p
- hsa-miR-23b-3p
- hsa-miR-195-3p
- hsa-miR-665
- hsa-miR-186-3p
- hsa-miR-23a-3p
- hsa-miR-300
- hsa-miR-485-3p
- hsa-miR-296-3p
- hsa-miR-33a-3p
- hsa-miR-539-3p
- hsa-miR-199b-5p
- hsa-miR-211-3p
- hsa-miR-199a-5p
- hsa-miR-377-3p
- hsa-miR-382-5p
